Organism: Rattus norvegicus
Source: Gene Ontology annotations
Aspect: biological process
Evidence codes: IDA direct assay; IEA electronic annotation; ISO sequence orthology; ISS sequence or structural similarity

Genes annotated directly (7):
- Chga (chromogranin A): involved in, IDA PMID:11257446
- F2 (coagulation factor II, thrombin): involved in, ISO
- Gpr27 (G protein-coupled receptor 27): acts upstream of or within, ISO
- Grp (gastrin releasing peptide): involved in, ISS; ISO
- Nrxn1 (neurexin 1): involved in, ISO
- Prkd1 (protein kinase D1): involved in, ISS; IEA; ISO
- Rgs2 (regulator of G-protein signaling 2): involved in, IEA; ISO

GO term: positive regulation of phospholipase C-activating G protein-coupled receptor signaling pathway
Any process that activates or increases the frequency, rate or extent of phospholipase C-activating G protein-coupled receptor signaling pathway.
Identifier: GO:1900738
Synonyms: activation of G protein signaling, coupled to IP3 second messenger (phospholipase C activating); activation of G protein signalling, coupled to IP3 second messenger (phospholipase C activating); activation of G-protein coupled receptor signaling pathway coupled to IP3 second messenger; activation of G-protein signaling, coupled to IP3 second messenger (phospholipase C activating); activation of G-protein signalling, coupled to IP3 second messenger (phospholipase C activating); activation of PLC-activating GPCR signaling pathway
Parent terms: is a positive regulation of G protein-coupled receptor signaling pathway; is a regulation of phospholipase C-activating G protein-coupled receptor signaling pathway
Regulates: positively regulates phospholipase C-activating G protein-coupled receptor signaling pathway
